Disease: overhydrated hereditary stomatocytosis
Species: Homo sapiens
Database: Alliance of Genome Resources disease annotations
Description: A macrocytic anemia characterized by macrocytic hemolytic anemia and monovalent cation leak from red blood cells that has material basis in heterozygous mutation in the RHAG gene on chromosome 6p12.3.
Identifier: DOID:0111562
Synonyms: OHS; OHST; potassium-sodium disorder of erythrocyte; Stomatocytosis I
Parent terms: is a autosomal dominant disease; is a macrocytic anemia; is a congenital hemolytic anemia; is a inherited metabolic disorder; is a Acid-Base Imbalance
Evidence codes: IAGP association of genotype and phenotype

Associated genes (1):
- RHAG (Rh associated glycoprotein): implicated, IAGP
